NADH kinase activity
Saccharomyces cerevisiae S288C, Gene Ontology annotations

Catalysis of the reaction: ATP + NADH = ADP + 2 H+ + NADPH.

Identifier: GO:0042736
Parent terms: is a kinase activity; is a phosphotransferase activity, alcohol group as acceptor
Aspect: molecular function
Evidence codes: IBA biological aspect of ancestor; IDA direct assay; IEA electronic annotation

Genes annotated directly (3):
- POS5 (NADH kinase): enables, IDA PMID:12727869; IDA (occurs in mitochondrial matrix) PMID:12727869; IEA; IBA
- UTR1 (NADH/NAD(+) kinase): enables, IDA PMID:15978040
- YEF1 (NADH/NAD(+) kinase): enables, IDA PMID:15978040; IEA
